# Myotonic Dystrophy

Organism: Homo sapiens
Source: Enrichr library DisGeNET
Set type: genes associated with a disease
Resource: https://www.disgenet.org

Genes (124):
- ABCD1 (ATP binding cassette subfamily D member 1)
- AFF2 (ALF transcription elongation factor 2)
- ALB (albumin)
- AMH (anti-Mullerian hormone)
- AMPH (amphiphysin)
- APOC1 (apolipoprotein C1)
- APOC2 (apolipoprotein C2)
- APOE (apolipoprotein E)
- AR (androgen receptor)
- ARF3 (ARF GTPase 3)
- ATP2B1 (ATPase plasma membrane Ca2+ transporting 1)
- BCL3 (BCL3 transcription coactivator)
- BIN1 (bridging integrator 1)
- BOLL (boule RNA binding protein)
- C16orf82 (chromosome 16 open reading frame 82)
- C9orf72 (C9orf72-SMCR8 complex subunit)
- CCT3 (chaperonin containing TCP1 subunit 3)
- CD59 (CD59 molecule (CD59 blood group))
- CDC42BPA (CDC42 binding protein kinase alpha)
- CDC42BPB (CDC42 binding protein kinase beta)
- CDK15 (cyclin dependent kinase 15)
- CDK16 (cyclin dependent kinase 16)
- CEBPD (CCAAT enhancer binding protein delta)
- CELF1 (CUGBP Elav-like family member 1)
- CELF2 (CUGBP Elav-like family member 2)
- CILK1 (ciliogenesis associated kinase 1)
- CKM (creatine kinase, M-type)
- CLCN1 (chloride voltage-gated channel 1)
- CLIP1 (CAP-Gly domain containing linker protein 1)
- CLIP2 (CAP-Gly domain containing linker protein 2)
- CNBP (CCHC-type zinc finger nucleic acid binding protein)
- COQ2 (coenzyme Q2, polyprenyltransferase)
- CSNK2A2 (casein kinase 2 alpha 2)
- CTCF (CCCTC-binding factor)
- CYP2A13 (cytochrome P450 family 2 subfamily A member 13)
- CYP2A6 (cytochrome P450 family 2 subfamily A member 6)
- CYP2A7 (cytochrome P450 family 2 subfamily A member 7)
- CYP2B6 (cytochrome P450 family 2 subfamily B member 6)
- DDX5 (DEAD-box helicase 5)
- DDX6 (DEAD-box helicase 6)
- DES (desmin)
- DMD (dystrophin)
- DMPK (DM1 protein kinase)
- DMWD (DM1 locus, WD repeat containing)
- DNAH8 (dynein axonemal heavy chain 8)
- E2F1 (E2F transcription factor 1)
- ERCC1 (ERCC excision repair 1, endonuclease non-catalytic subunit)
- FAM107B (family with sequence similarity 107 member B)
- FEN1 (flap structure-specific endonuclease 1)
- FGF21 (fibroblast growth factor 21)
- FMR1 (fragile X messenger ribonucleoprotein 1)
- FSD1 (fibronectin type III and SPRY domain containing 1)
- FSD1L (fibronectin type III and SPRY domain containing 1 like)
- FXN (frataxin)
- GAA (alpha glucosidase)
- GH1 (growth hormone 1)
- GHRH (growth hormone releasing hormone)
- GJB1 (gap junction protein beta 1)
- HCRT (hypocretin neuropeptide precursor)
- HNRNPA1 (heterogeneous nuclear ribonucleoprotein A1)
- IGHD1-14 (immunoglobulin heavy diversity 1-14 (non-functional))
- IGHD1-7 (immunoglobulin heavy diversity 1-7)
- IGLC3 (immunoglobulin lambda constant 3 (Kern-Oz+ marker))
- IL6 (interleukin 6)
- INSR (insulin receptor)
- JPH3 (junctophilin 3)
- KCNQ1 (potassium voltage-gated channel subfamily Q member 1)
- KLK1 (kallikrein 1)
- LDB3 (LIM domain binding 3)
- MAP3K14 (mitogen-activated protein kinase kinase kinase 14)
- MAPT (microtubule associated protein tau)
- MBNL1 (muscleblind like splicing regulator 1)
- MBNL2 (muscleblind like splicing regulator 2)
- MEF2A (myocyte enhancer factor 2A)
- MEF2C (myocyte enhancer factor 2C)
- MIR206 (microRNA 206)
- MLH1 (mutL homolog 1)
- MPZ (myelin protein zero)
- MSH2 (mutS homolog 2)
- MSH3 (mutS homolog 3)
- MTM1 (myotubularin 1)
- MTMR1 (myotubularin related protein 1)
- MYOG (myogenin)
- NEK6 (NIMA related kinase 6)
- NF1 (neurofibromin 1)
- NKX2-5 (NK2 homeobox 5)
- OXA1L (OXA1L mitochondrial inner membrane insertase)
- PBK (PDZ binding kinase)
- PGD (phosphogluconate dehydrogenase)
- PLCB1 (phospholipase C beta 1)
- PMP22 (peripheral myelin protein 22)
- PNO1 (partner of NOB1 homolog)
- POMC (proopiomelanocortin)
- PRF1 (perforin 1)
- PRKACG (protein kinase cAMP-activated catalytic subunit gamma)
- PRNP (prion protein (Kanno blood group))
- PRRT2 (proline rich transmembrane protein 2)
- PTBP1 (polypyrimidine tract binding protein 1)
- QPCT (glutaminyl-peptide cyclotransferase)
- RAB1B (RAB1B, member RAS oncogene family)
- RAB6B (RAB6B, member RAS oncogene family)
- RAN (RAN, member RAS oncogene family)
- RANGAP1 (Ran GTPase activating protein 1)
- RAP1B (RAP1B, member of RAS oncogene family)
- RAP2B (RAP2B, member of RAS oncogene family)
- RBFOX1 (RNA binding fox-1 homolog 1)
- RBMS3 (RNA binding motif single stranded interacting protein 3)
- REM1 (RRAD and GEM like GTPase 1)
- RYR1 (ryanodine receptor 1)
- SCN4A (sodium voltage-gated channel alpha subunit 4)
- SCN5A (sodium voltage-gated channel alpha subunit 5)
- SIX5 (SIX homeobox 5)
- SLC35G1 (solute carrier family 35 member G1)
- SOD1 (superoxide dismutase 1)
- SPEN (spen family transcriptional repressor)
- SRRM2 (serine/arginine repetitive matrix 2)
- SRSF2 (serine and arginine rich splicing factor 2)
- SYN1 (synapsin I)
- TLK1 (tousled like kinase 1)
- TNF (tumor necrosis factor)
- TNFRSF12A (TNF receptor superfamily member 12A)
- TNNI3 (troponin I3, cardiac type)
- TNNT1 (troponin T1, slow skeletal type)
- WASL (WASP like actin nucleation promoting factor)
